Organism: Homo sapiens
Source: miEAA, miRPathDB GO Biological process mature

microRNAs (11):
- hsa-let-7c-3p
- hsa-miR-106a-5p
- hsa-miR-130a-3p
- hsa-miR-138-5p
- hsa-miR-146a-5p
- hsa-miR-19a-3p
- hsa-miR-22-3p
- hsa-miR-33a-5p
- hsa-miR-34a-5p
- hsa-miR-451a
- hsa-miR-6731-3p

microRNA set: chemokine production
